Organism: Homo sapiens
Source: Harmonizome dataset Reactome Pathways 2024
Set type: pathway
Association: protein-pathway associations from curated pathways
Measurement: association by literature curation

Genes (33):
- CCNH (cyclin H)
- CDK7 (cyclin dependent kinase 7)
- CTDP1 (CTD phosphatase 1)
- ERCC2 (ERCC excision repair 2, TFIIH core complex helicase subunit)
- ERCC3 (ERCC excision repair 3, TFIIH core complex helicase subunit)
- GTF2F1 (general transcription factor IIF subunit 1)
- GTF2F2 (general transcription factor IIF subunit 2)
- GTF2H1 (general transcription factor IIH subunit 1)
- GTF2H2 (general transcription factor IIH subunit 2)
- GTF2H3 (general transcription factor IIH subunit 3)
- GTF2H4 (general transcription factor IIH subunit 4)
- GTF2H5 (general transcription factor IIH subunit 5)
- MNAT1 (MNAT1 component of CDK activating kinase)
- NCBP1 (nuclear cap binding protein subunit 1)
- NCBP2 (nuclear cap binding protein subunit 2)
- NELFA (negative elongation factor complex member A)
- NELFB (negative elongation factor complex member B)
- NELFCD (negative elongation factor complex member C/D)
- NELFE (negative elongation factor complex member E)
- POLR2A (RNA polymerase II subunit A)
- POLR2B (RNA polymerase II subunit B)
- POLR2C (RNA polymerase II subunit C)
- POLR2D (RNA polymerase II subunit D)
- POLR2E (RNA polymerase II, I and III subunit E)
- POLR2F (RNA polymerase II, I and III subunit F)
- POLR2G (RNA polymerase II subunit G)
- POLR2H (RNA polymerase II, I and III subunit H)
- POLR2I (RNA polymerase II subunit I)
- POLR2J (RNA polymerase II subunit J)
- POLR2K (RNA polymerase II, I and III subunit K)
- POLR2L (RNA polymerase II, I and III subunit L)
- SUPT4H1 (SPT4 homolog, DSIF elongation factor subunit)
- SUPT5H (SPT5 homolog, DSIF elongation factor subunit)

Gene set: Formation of the HIV-1 Early Elongation Complex
Link: https://reactome.org/PathwayBrowser/#/R-HSA-167158
